R-SMAD binding
Sus scrofa, Gene Ontology annotations

Binding to a receptor-regulated SMAD signaling protein.

Identifier: GO:0070412
Synonyms: pathway restricted SMAD binding; pathway-restricted SMAD binding; receptor regulated SMAD binding; receptor-regulated SMAD binding
Parent terms: is a SMAD binding
Aspect: molecular function
Evidence codes: IBA biological aspect of ancestor; IEA electronic annotation

Genes annotated directly (1):
- LDLRAD4 (low density lipoprotein receptor class A domain containing 4): enables, IEA; IBA

Genes annotated directly: enables, IEA (14):
AXIN1, DROSHA, FOXH1, JUN, MEN1, MYOCD, PMEPA1, RGCC, SMAD2, SMAD4, SMAD6, STUB1, TRIM33, ZC3H3
